NLK (nemo like kinase)
Homo sapiens, KEA3, BioGRID 2021 library

Content: binding partners from BioGRID

Interacting proteins (61):
- ASGR1 (asialoglycoprotein receptor 1)
- ATXN1 (ataxin 1)
- BACH1 (BTB domain and CNC homolog 1)
- CCP110 (centriolar coiled-coil protein 110)
- CEP97 (centrosomal protein 97)
- CNOT11 (CCR4-NOT transcription complex subunit 11)
- CNOT12 (CCR4-NOT transcription complex subunit 12)
- CNOT2 (CCR4-NOT transcription complex subunit 2)
- CNOT3 (CCR4-NOT transcription complex subunit 3)
- CREBBP (CREB binding lysine acetyltransferase)
- CTNNB1 (catenin beta 1)
- CUL1 (cullin 1)
- ELAVL1 (ELAV like RNA binding protein 1)
- FAM222A (family with sequence similarity 222 member A)
- FAM222B (family with sequence similarity 222 member B)
- FBXW4 (F-box and WD repeat domain containing 4)
- FBXW5 (F-box and WD repeat domain containing 5)
- FOXO1 (forkhead box O1)
- FOXO3 (forkhead box O3)
- FOXO4 (forkhead box O4)
- FOXP3 (forkhead box P3)
- GRN (granulin precursor)
- HIPK2 (homeodomain interacting protein kinase 2)
- HNRNPL (heterogeneous nuclear ribonucleoprotein L)
- KPNB1 (karyopherin subunit beta 1)
- KRTAP10-1 (keratin associated protein 10-1)
- KRTAP10-3 (keratin associated protein 10-3)
- KRTAP4-2 (keratin associated protein 4-2)
- KRTAP5-6 (keratin associated protein 5-6)
- KRTAP5-9 (keratin associated protein 5-9)
- LEF1 (lymphoid enhancer binding factor 1)
- MAP3K7 (mitogen-activated protein kinase kinase kinase 7)
- MDM2 (MDM2 proto-oncogene)
- MYB (MYB proto-oncogene, transcription factor)
- MYBL1 (MYB proto-oncogene like 1)
- MYBL2 (MYB proto-oncogene like 2)
- NDOR1 (NADPH dependent diflavin oxidoreductase 1)
- NLK (nemo like kinase)
- OBI1 (ORC ubiquitin ligase 1)
- PASK (PAS domain containing serine/threonine kinase)
- PKM (pyruvate kinase M1/2)
- QRICH1 (glutamine rich 1)
- RANBP2 (RAN binding protein 2)
- RANGAP1 (Ran GTPase activating protein 1)
- RCHY1 (ring finger and CHY zinc finger domain containing 1)
- RNF4 (ring finger protein 4)
- SDR16C5 (short chain dehydrogenase/reductase family 16C member 5)
- SHANK2 (SH3 and multiple ankyrin repeat domains 2)
- SKI (SKI proto-oncogene)
- SKP2 (S-phase kinase associated protein 2)
- SMAD4 (SMAD family member 4)
- STAT5A (signal transducer and activator of transcription 5A)
- TAB2 (TGF-beta activated kinase 1 (MAP3K7) binding protein 2)
- TCF7L2 (transcription factor 7 like 2)
- TLE3 (TLE family member 3, transcriptional corepressor)
- TP53 (tumor protein p53)
- TRPS1 (transcriptional repressor GATA binding 1)
- UBAP2L (ubiquitin associated protein 2 like)
- USP4 (ubiquitin specific peptidase 4)
- WDCP (WD repeat and coiled coil containing)
- ZHX3 (zinc fingers and homeoboxes 3)
